GO term: nuclear mineralocorticoid receptor binding
Species: Mus musculus
Database: Gene Ontology annotations
Description: Binding to a nuclear mineralocorticoid receptor.
Identifier: GO:0031962
Parent terms: is a nuclear receptor binding
Aspect: molecular function
Evidence codes: IEA electronic annotation; ISO sequence orthology

Genes annotated directly (1):
- Smad3 (SMAD family member 3): enables, IEA; ISO
